RNA polymerase II-binding domain
Homo sapiens, Harmonizome dataset InterPro Predicted Protein Domain Annotations

Link: https://www.ebi.ac.uk/interpro/entry/IPR006903
Set type: protein domain
Association: protein-protein domain associations by sequence similarity to domain signatures
Measurement: association by computational motif search

Genes (7):
- CHERP (calcium homeostasis endoplasmic reticulum protein)
- PCF11 (PCF11 cleavage and polyadenylation factor subunit)
- RPRD1A (regulation of nuclear pre-mRNA domain containing 1A)
- RPRD1B (regulation of nuclear pre-mRNA domain containing 1B)
- RPRD2 (regulation of nuclear pre-mRNA domain containing 2)
- SCAF4 (SR-related CTD associated factor 4)
- SCAF8 (SR-related CTD associated factor 8)
